Set: muscle tissue morphogenesis (GO:0060415)
Species: Drosophila melanogaster
Database: FlyEnrichr library GO Biological Process GeneRIF Predicted zscore
Set type: genes predicted for the term from their co-expression with genes already linked to it

Genes (93):
Acam Afti app ATP7 bb8 betaTub85D Bruce capu Cdc7 Cdlc2 CG10298 CG14740 CG33791 chb CLIP-190 Clk cmb CSN1a Cul3 CYLD dlg1 Drp1 Duba Dys Erk7
exu fab1 Fancm fwd gish hmw Hsp60C jar JIL-1 jvl Kank kat-60L1 Kdm4B Klp59C Klp59D lilli Lk6 Lkb1 lobo Lpin lqf mask Mbs MCPH1 mfrn
Mical mil Mst77F mxt Nf1 orb orb2 par-1 Pcyt2 Pdk1 PDZ-GEF Pen Pi4KIIalpha Pkd2 poe Prosalpha6T ProtB rdgB Rhau rhea RhoGEF3 Root scrib Sec16 shot
sls spir Srpk79D Strip stx sws tio toc twin Ubi-p63E Ubr3 Ucp4C Usp47 wash Wdr62 Wnk yuri Zasp52
